GO term: methyl-CpNpN binding
Species: Arabidopsis thaliana
Database: Gene Ontology annotations
Description: Binding to a methylated cytosine/unspecified/unspecified trinucleotide.
Identifier: GO:0010429
Parent terms: is a nucleotide binding
Aspect: molecular function
Evidence codes: IDA direct assay; ISS sequence or structural similarity

Genes annotated directly (4):
- VIM3 (Zinc finger (C3HC4-type RING finger) family protein): enables, IDA PMID:17239600
- SUVH6 (SU(VAR)3-9 homolog 6): enables, IDA PMID:17239600
- SUVH4 (histone-lysine N-methyltransferase, H3 lysine-9 specific SUVH4-like protein): enables, IDA PMID:17239600
- VIM1 (Zinc finger (C3HC4-type RING finger) family protein): enables, IDA PMID:17239600; ISS

Genes annotated directly: enables, ISS (4):
VIM2, VIM4, ORTHL, VIM5
